# IMIQUIMOD

Organism: Homo sapiens
Source: DSigDB
Evidence: approved drug, PubChem bioassay activity

Targets (6):
- ADORA2A (adenosine A2a receptor): IC50 5.32 uM
- ADRA1D (adrenoceptor alpha 1D): IC50 2.621 uM
- AHR (aryl hydrocarbon receptor): AhR Potency (uM) 9.43918 uM; Potency 9.4392 uM
- GMNN (geminin DNA replication inhibitor): Potency 0.5805 uM
- HRH2 (histamine receptor H2): IC50 1.506 uM
- TLR7 (toll like receptor 7): EC50 2.12 uM; EC50 10.7 uM; EC50 12.1 uM
